Organism: Drosophila melanogaster
Source: Gene Ontology annotations
Aspect: molecular function
Evidence codes: EXP inferred from experiment; IEA electronic annotation; ISS sequence or structural similarity

Genes annotated directly (1):
- wat (waterproof): enables, EXP PMID:24183938; IEA; ISS

Genes annotated directly: enables, IEA; ISS (16):
FarO, CG4770, CG17562, CG8303, CG5065, CG1441, CG10097, CG4020, CG10096, CG8306, CG12268, CG34342, CG30427, CG14893, CG17560, Sgp

GO term: alcohol-forming long-chain fatty acyl-CoA reductase (NADP+) activity
Catalysis of the reaction: a long-chain fatty acyl-CoA + 2 H+ + 2 NADPH = a long-chain primary fatty alcohol + CoA + 2 NADP+. A long-chain fatty acid has an aliphatic tail containing 13 to 22 carbons.
Identifier: GO:0102965
Parent terms: is a oxidoreductase activity, acting on the aldehyde or oxo group of donors, NAD or NADP as acceptor
